# testosterone propionate

Organism: Homo sapiens
Source: DSigDB
Evidence: text mining of abstracts

Genes named with it (5):
- AKR1B1 (aldo-keto reductase family 1 member B): PMID 24218937, 24515841, 20406952, 22553513, 20444881, 24066237
- CYP2C8 (cytochrome P450 family 2 subfamily C member 8): PMID 23200834, 23200834, 23200834, 20713500, 20713500, 21325046
- ESR1 (estrogen receptor 1): PMID 23157045, 24515841, 20102443, 21935484, 21325046
- IL6 (interleukin 6): PMID 20079357, 22591281, 21745355, 24606563, 24606563
- INS (insulin): PMID 20682841, 24238614, 22276997, 21228340, 23457541, 22384551
